dilated cardiomyopathy 1J
Rattus norvegicus, Rat Genome Database disease ontology annotations

A dilated cardiomyopathy that has material basis in mutation in the EYA4 gene on chromosome 6q23.2.

Identifier: DOID:0110440
Synonyms: CMD1J; dilated cardiomyopathy with sensorineural hearing loss, autosomal dominant; neurosensory deafness with dilated cardiomyopathy; neurosensory hearing loss with dilated cardiomyopathy; sensorineural deafness with dilated cardiomyopathy; sensorineural hearing loss with dilated cardiomyopathy
Parent terms: is a monogenic disease; is a sensorineural hearing loss; is a dilated cardiomyopathy
Evidence codes: ISO sequence orthology

Genes annotated directly (1):
- Eya4 (EYA transcriptional coactivator and phosphatase 4): ISO from CTD; ISO from OMIM; ISO from ClinVar PMID:11159937
